Organism: Mus musculus
Source: Alliance of Genome Resources curated wild-type expression
Aspect: anatomical structure

Genes expressed here (4):
- Sox9 (SRY (sex determining region Y)-box 9): (TS21, immunohistochemistry) PMID:35557949
- Xbp1 (X-box binding protein 1): (TS20, RNA in situ) PMID:7693055; (TS19, RNA in situ) PMID:7693055
- Runx2 (runt related transcription factor 2): (TS19, knock-in reporter) PMID:9182764
- Timp1 (tissue inhibitor of metalloproteinase 1): (TS19, RNA in situ) PMID:7693055

Further genes annotated to more specific terms (125):
Acvr1, Adam12, Adamts9, Adgrg6, Adipor1, Aoc3, Armcx2, Aspn, Bicc1, Bmp2, Bmp5, Bmp7, Bmpr1b, Cbs, Ccn2, Cdkn1a, Chrdl1, Cmklr1, Col1a1, Col2a1, Col5a2, Cpxm1, Cyp26a1, Cyp26b1, Daam1,
Daam2, Dach1, Dixdc1, Dlx5, Dtna, E2f4, Enpp2, Erg, Esr1, Esr2, Fbn1, Fgf12, Fgfr1, Fgfr2, Fgfr3, Flnb, Fosl2, Foxc1, Foxc2, Foxf2, Gata6, Gpc1, Grb10, Gsc, Gtf2ird1,
Hivep1, Hlx, Hoxa4, Hoxa5, Hoxa6, Hoxa7, Hoxa9, Hoxb8, Hoxb9, Hoxc8, Hr, Id1, Id2, Id3, Ihh, Irx1, Irx2, Itgb5, Klf4, Lgr5, Meox1, Mif, Mip, Mir128-2, Mir130a,
Mir206, Mir27b, Mir376c, Mir666, Mkx, Mllt3, Myf5, Myot, Negr1, Nr5a2, Pax1, Pax3, Pbx1, Pbx3, Pcna, Plagl1, Pomc, Postn, Prickle1, Pth1r, Pthlh, Ptp4a1, Rarg, Ror2, Rps6ka6,
Runx1, Rwdd2b, Scx, Sfrp2, Sim2, Snai1, Sned1, Sox5, Sox6, Stc1, Stra6, Tbx2, Tbx3, Tfdp1, Tgfb1, Tgfb2, Tgfb3, Tgfbi, Tgif2, Thsd4, Trps1, Uncx, Usp22, Utrn, Ywhae

Structure: pectoral-thoracic pre-cartilage condensation
Identifier: EMAPA:35983
Parent terms: is a pre-cartilage condensation; part of thoracic segment skeleton
Child terms with annotated genes: rib pre-cartilage condensation (119); clavicle pre-cartilage condensation (8); scapula pre-cartilage condensation (8); sternebra pre-cartilage condensation (4)
